microRNA set: AAGGCGC
Species: Homo sapiens
Database: miEAA, miRBase Seed family mature

microRNAs (2):
- hsa-miR-524-3p
- hsa-miR-525-3p
